GO term: glutamate-gated receptor activity
Species: Drosophila melanogaster
Database: Gene Ontology annotations
Description: Catalysis of the transmembrane transfer of an ion by a channel that opens when glutamate has been bound by the channel complex or one of its constituent parts.
Identifier: GO:0004970
Synonyms: ionotropic glutamate receptor activity
Parent terms: is a dicarboxylic acid transmembrane transporter activity; is a glutamate receptor activity; is a amino acid transmembrane transporter activity; is a transmitter-gated monoatomic ion channel activity
Child terms with annotated genes: NMDA glutamate receptor activity (2); kainate selective glutamate receptor activity (9); glutamate-gated calcium ion channel activity (6)
Aspect: molecular function
Evidence codes: IC inferred by curator; IEA electronic annotation; IMP mutant phenotype

Genes annotated directly (8):
- clumsy (clumsy): enables, IEA
- GluRIA (Glutamate receptor IA): enables, IEA
- GluRIIA (Glutamate receptor IIA): enables, IMP PMID:15788778
- GluRIIB (Glutamate receptor IIB): enables, IMP PMID:15788778
- GluRIIC (Glutamate receptor IIC): enables, IC PMID:15788778
- GluRIID (Glutamate receptor IID): enables, IMP PMID:15788777; IC PMID:15788778
- GluRIIE (Glutamate receptor IIE): enables, IC PMID:15788778
- KaiR1D (Kainate-type ionotropic glutamate receptor subunit 1D): enables, IEA

Further genes annotated to more specific terms (5):
CG11155, Ekar, Grik, Nmdar1, Nmdar2
